# PD132321

Organism: Homo sapiens
Source: Probes & Drugs

Targets (7):
- ALDH1A1 (aldehyde dehydrogenase 1 family member A1): biochemical pActivity 5.0
- MAPK1 (mitogen-activated protein kinase 1): biochemical pActivity 4.7
- CYP2C19 (cytochrome P450 family 2 subfamily C member 19): biochemical pActivity 4.8
- LMNA (lamin A/C): biochemical pActivity 5.3
- CYP2C9 (cytochrome P450 family 2 subfamily C member 9): biochemical pActivity 4.9
- CYP1A2 (cytochrome P450 family 1 subfamily A member 2): biochemical pActivity 9.0
- CYP3A4 (cytochrome P450 family 3 subfamily A member 4): biochemical pActivity 5.0
